Disease: congenital limbs-face contractures-hypotonia-developmental delay syndrome
Species: Saccharomyces cerevisiae S288C
Database: Alliance of Genome Resources disease annotations
Description: A syndrome that is characterized by congenital contractures of the limbs and face, resulting in characteristic facial features, hypotonia, and variable degrees of developmental delay and that has material basis in heterozygous mutation in the NALCN gene on chromosome 13q33.
Identifier: DOID:0081048
Synonyms: CLIFAHDD; CLIFAHDD syndrome; congenital contractures of the limbs and face, hypotonia, and developmental delay
Parent terms: is a autosomal dominant disease; is a autosomal recessive disease; is a syndrome; is a Muscle Hypotonia; is a Congenital Limb Deformities; is a Contracture; is a Developmental Disabilities; is a Craniofacial Abnormalities
Evidence codes: IEA electronic annotation

Associated genes (1):
- CCH1 (calcium channel protein CCH1): implicated via orthology, IEA based on NALCN (Hsa), unc-77 (Cel)
